# Aura

Organism: Homo sapiens
Source: Harmonizome dataset DisGeNET Gene-Phenotype Associations
Set type: phenotype
Association: gene-phenotype associations curated from genetic association studies
Measurement: genetic association by data aggregation from genome-wide association and other genetic association studies

Genes (83):
OPRM1 DNM1 PCDH19 AUTS2 GRIN2B CHRM1 SLC4A10 P2RX4 NPY TSC2 GPX1 ERN1 P2RX2 HCN1 GFAP FOSB SLC12A2 POMC NEXMIF GABRB2 OPRD1 IQSEC2 SNAP25 NPY2R ILK
MEF2C DDX3X BDNF MECP2 SPARCL1 VDAC2 GRM1 KCNQ2 GNAO1 TGFB1 RAB39B AKT1 ARID1B SMC1A ASXL3 SLC6A1 SCN8A TXNRD1 KCNH1 FOS SLC1A1 EEF1A2 ADRA2A POLG SLC1A3
STXBP1 CERT1 ANKRD11 PURA CHD2 FOXG1 WDR45 KCNAB2 FOLR1 SLC1A2 GRIN2A SYNGAP1 HNRNPU SCN1A ALB CHRM2 CNTNAP2 STX1B GABRB3 ABCB1 L2HGDH TSC1 DYRK1A SLCO1A2 VDAC1
CDKL5 SLC12A5 SELENOW SCN2A STAMBP UBE3A FLNA ALG13

Link: https://www.disgenet.org/browser/0/1/0/C0236018
